BL1753 (MED14)
Homo sapiens, Harmonizome dataset NURSA Protein Complexes

Set type: protein complex
Association: protein-protein complex associations by identification of protein in complex recovered using IP-MS
Measurement: protein complex by immuno-precipitation followed by mass spectrometry

Genes (66):
- ART3 (ADP-ribosyltransferase 3 (inactive))
- NOLC1 (nucleolar and coiled-body phosphoprotein 1)
- LRRC10 (leucine rich repeat containing 10)
- RFC1 (replication factor C subunit 1)
- TUBA3E (tubulin alpha 3e)
- TOP1 (DNA topoisomerase I)
- CNOT1 (CCR4-NOT transcription complex subunit 1)
- XPO4 (exportin 4)
- PYCR1 (pyrroline-5-carboxylate reductase 1)
- PCBP2 (poly(rC) binding protein 2)
- POLR1G (RNA polymerase I subunit G)
- POLR1A (RNA polymerase I subunit A)
- PCBP1 (poly(rC) binding protein 1)
- HSPA8 (heat shock protein family A (Hsp70) member 8)
- TARDBP (TAR DNA binding protein)
- LRRN1 (leucine rich repeat neuronal 1)
- TBCD (tubulin folding cofactor D)
- GTF2I (general transcription factor IIi)
- NUMA1 (nuclear mitotic apparatus protein 1)
- UBA52 (ubiquitin A-52 residue ribosomal protein fusion product 1)
- TUBB2A (tubulin beta 2A class IIa)
- HNRNPU (heterogeneous nuclear ribonucleoprotein U)
- HNRNPH1 (heterogeneous nuclear ribonucleoprotein H1)
- CDC42BPA (CDC42 binding protein kinase alpha)
- TUBB4B (tubulin beta 4B class IVb)
- HSPA1B (heat shock protein family A (Hsp70) member 1B)
- POLR1B (RNA polymerase I subunit B)
- ANLN (anillin, actin binding protein)
- HSPA6 (heat shock protein family A (Hsp70) member 6)
- NAT10 (N-acetyltransferase 10)
- HSP90AB1 (heat shock protein 90 alpha family class B member 1)
- PYCR2 (pyrroline-5-carboxylate reductase 2)
- SLTM (SAFB like transcription modulator)
- CUL2 (cullin 2)
- HSPA1L (heat shock protein family A (Hsp70) member 1 like)
- HNRNPK (heterogeneous nuclear ribonucleoprotein K)
- HCFC1 (host cell factor C1)
- TCOF1 (treacle ribosome biogenesis factor 1)
- DDX52 (DExD-box helicase 52)
- NDRG1 (N-myc downstream regulated 1)
- ACTG1 (actin gamma 1)
- NPM1 (nucleophosmin 1)
- ACTG2 (actin gamma 2, smooth muscle)
- HSPA5 (heat shock protein family A (Hsp70) member 5)
- CASP7 (caspase 7)
- DDB1 (damage specific DNA binding protein 1)
- DKC1 (dyskerin pseudouridine synthase 1)
- MATR3 (matrin 3)
- PACS1 (phosphofurin acidic cluster sorting protein 1)
- POLR2E (RNA polymerase II, I and III subunit E)
- ATR (ATR checkpoint kinase)
- DDX17 (DEAD-box helicase 17)
- BAIAP2 (BAR/IMD domain containing adaptor protein 2)
- EEF1A2 (eukaryotic translation elongation factor 1 alpha 2)
- ATRIP (ATR interacting protein)
- C4B (complement C4B (Chido/Rodgers blood group))
- TUBB7P (tubulin beta 7 pseudogene)
- TUBA1C (tubulin alpha 1c)
- TOP2A (DNA topoisomerase II alpha)
- SP1 (Sp1 transcription factor)
- CCDC9 (coiled-coil domain containing 9)
- SMG1 (SMG1 nonsense mediated mRNA decay associated PI3K related kinase)
- LMNA (lamin A/C)
- CKAP2 (cytoskeleton associated protein 2)
- TUBB (tubulin beta class I)
- TENM1 (teneurin transmembrane protein 1)
